GO term: determination of stomach left/right asymmetry
Species: Macaca mulatta
Database: Gene Ontology annotations
Description: Determination of the asymmetric location of the stomach with respect to the left and right halves of the organism.
Identifier: GO:0071909
Parent terms: is a determination of digestive tract left/right asymmetry; part of stomach development
Aspect: biological process
Evidence codes: IEA electronic annotation

Genes annotated directly (1):
- NPHP3 (nephrocystin 3): involved in, IEA
